Organism: Caenorhabditis elegans
Source: WormEnrichr library Coexpression Predicted GO Molecular Function 2018
Set type: genes predicted for the term from their co-expression with genes already linked to it

Genes (59):
abts-3 aldo-1 aqp-7 B0303.11 bar-1 C18B2.4 C26B9.5 cah-4 camt-1 cest-26 cka-2 clp-4 ctl-2 cyp-33C7 dlk-1 egl-15 endu-1 exc-7 F21D12.3 gcp-2.1 glt-1 gpa-17 hmit-1.3 jun-1 kcc-2
kin-2 kin-29 klp-4 kvs-5 lin-18 mbl-1 mca-2 mdl-1 mlk-1 msi-1 nhx-4 nkb-3 nlp-40 npr-28 pde-4 pept-3 pgp-3 plc-1 R09F10.1 saeg-1 slo-2 soc-2 srp-6 sulp-7 sulp-8
tax-6 tpa-1 tps-1 unc-14 unc-43 vha-5 vhp-1 zipt-2.1 zyx-1

Gene set: endopeptidase inhibitor activity (GO:0004866)
